# MP_ABNORMAL_ENDOPLASMIC_RETICULUM_PHYSIOLOGY

Organism: Mus musculus
Source: MSigDB 2026.2.Mm, Mammalian Phenotype Ontology

any functional anomaly of the irregular network of unit membranes, visible only by electron microscopy, that occurs in the cytoplasm of many eukaryotic cells

Members (43):
- Selenov (selenoprotein V)
- Sel1l (sel-1 suppressor of lin-12-like (C. elegans))
- Pla2g6 (phospholipase A2, group VI)
- Copg1 (coatomer protein complex, subunit gamma 1)
- Umod (uromodulin)
- Tmco1 (transmembrane and coiled-coil domains 1)
- Muc2 (mucin 2)
- Prxl2a (peroxiredoxin like 2A)
- Nmnat1 (nicotinamide nucleotide adenylyltransferase 1)
- Eef1d (eukaryotic translation elongation factor 1 delta)
- Cel (carboxyl ester lipase)
- Creld2 (cysteine-rich with EGF-like domains 2)
- Snap29 (synaptosomal-associated protein 29)
- 1600014C10Rik (RIKEN cDNA 1600014C10 gene)
- Tmem203 (transmembrane protein 203)
- Plp2 (proteolipid protein 2)
- Kcnh6 (potassium voltage-gated channel, subfamily H (eag-related), member 6)
- Mpz (myelin protein zero)
- Sidt2 (SID1 transmembrane family, member 2)
- Col10a1 (collagen, type X, alpha 1)
- Sgpp2 (sphingosine-1-phosphate phosphatase 2)
- Uggt1 (UDP-glucose glycoprotein glucosyltransferase 1)
- Sec23a (SEC23 homolog A, COPII coat complex component)
- Stim1 (stromal interaction molecule 1)
- Mgst2 (microsomal glutathione S-transferase 2)
- Sptssb (serine palmitoyltransferase, small subunit B)
- Rnf186 (ring finger protein 186)
- Tmtc4 (transmembrane and tetratricopeptide repeat containing 4)
- Erp44 (endoplasmic reticulum protein 44)
- Ccpg1 (cell cycle progression 1)
- Tmem258 (transmembrane protein 258)
- Gbf1 (golgi-specific brefeldin A-resistance factor 1)
- Ddi2 (DNA-damage inducible protein 2)
- Cnpy2 (canopy FGF signaling regulator 2)
- Plod2 (procollagen lysine, 2-oxoglutarate 5-dioxygenase 2)
- Nwd1 (NACHT and WD repeat domain containing 1)
- Trim29 (tripartite motif-containing 29)
- Reep6 (receptor accessory protein 6)
- Atf6 (activating transcription factor 6)
- Hgsnat (heparan-alpha-glucosaminide N-acetyltransferase)
- Impg2 (interphotoreceptor matrix proteoglycan 2)
- Clcc1 (chloride channel CLIC-like 1)
- Rhbdd1 (rhomboid domain containing 1)

Exact source: MP:0020352
